abnormal hearing electrophysiology
Mus musculus, Mouse Genome Informatics, Mammalian Phenotype annotations of single-gene genotypes

anomaly in auditory function as it relates to electrical phenomena

Identifier: MP:0006335
Parent terms: is a abnormal hearing physiology
Child terms with annotated genes: abnormal endocochlear potential (24); abnormal cochlear nerve compound action potential (26); abnormal auditory brainstem response (608); abnormal cochlear nerve fiber response (2); abnormal cochlear potential (18); abnormal cochlear frequency tuning (2); abnormal auditory summating potential (4)
Further genes annotated only to more specific terms: 614

Genes whose perturbation gives this phenotype (12):
- Asic2 (acid-sensing ion channel 2): Asic2<tm1Wsh>/Asic2<tm1Wsh> PMID:15537887
- Cabp2 (calcium binding protein 2): Cabp2<tm1b(KOMP)Mbp>/Cabp2<tm1b(KOMP)Mbp> PMID:28183797
- Cplx1 (complexin 1): Cplx1<tm2Bros>/Cplx1<tm2Bros> PMID:19553439
- Eps8l2 (EPS8-like 2): Eps8l2<tm1Wma>/Eps8l2<tm1Wma> PMID:23918390
- Espn (espin): Espn<je>/Espn<je> PMID:6871029
- Grin1 (glutamate receptor, ionotropic, NMDA1 (zeta 1)): Grin1<tm1Bhk>/Grin1<tm1Bhk> PMID:22726567
- Kcne3 (potassium voltage-gated channel, Isk-related subfamily, gene 3): Kcne3<tm1(KOMP)Vlcg>/Kcne3<tm1(KOMP)Vlcg> PMID:24727472
- Kcnma1 (potassium large conductance calcium-activated channel, subfamily M, alpha member 1): Kcnma1<tm1Ruth>/Kcnma1<tm1Ruth> PMID:16763026
- Otof (otoferlin): Otof<deaf5Jcs>/Otof<deaf5Jcs> PMID:25253474
- Pknox2 (Pbx/knotted 1 homeobox 2): Pknox2<em1Lff>/Pknox2<em1Lff> PMID:37247388
- Srrm4 (serine/arginine repetitive matrix 4): Srrm4<bv>/Srrm4<bv> PMID:4067076
- Strc (stereocilin): Strc<tm1Ugds>/Strc<tm1Ugds> PMID:18849963
